# fatty acid transmembrane transporter activity

Organism: Gallus gallus
Source: Gene Ontology annotations
Aspect: molecular function
Evidence codes: IBA biological aspect of ancestor; IEA electronic annotation

Enables the transfer of fatty acids from one side of a membrane to the other. Fatty acids are aliphatic monocarboxylic acids liberated from naturally occurring fats and oils by hydrolysis.

Genes annotated directly (1):
- MFSD2A (major facilitator superfamily domain containing 2A): enables, IBA; IEA

Further genes annotated to more specific terms (10):
- ABCD2 (ATP binding cassette subfamily D member 2)
- ABCD3 (ATP binding cassette subfamily D member 3)
- ABCD4 (ATP binding cassette subfamily D member 4)
- CD36 (CD36 molecule)
- FABP4 (fatty acid binding protein 4)
- SLC27A1 (solute carrier family 27 member 1)
- SLC27A2 (solute carrier family 27 member 2)
- SLC27A6 (solute carrier family 27 (fatty acid transporter), member 6)
- SLC2A1 (solute carrier family 2 member 1)
- SLC5A8 (solute carrier family 5 member 8)

Identifier: GO:0015245
Synonyms: fatty acyl transporter activity
Parent terms: is a monocarboxylic acid transmembrane transporter activity; is a lipid transmembrane transporter activity
Child terms with annotated genes: long-chain fatty acid transmembrane transporter activity (10); short-chain fatty acid transmembrane transporter activity (2)
